# Mbp

Organism: Mus musculus
Source: miEAA, miRTarBase mature

microRNAs (14):
mmu-miR-148a-3p, mmu-miR-148b-3p, mmu-miR-149-5p, mmu-miR-152-3p, mmu-miR-1927, mmu-miR-1933-3p, mmu-miR-1960, mmu-miR-3473c, mmu-miR-3473d, mmu-miR-450b-3p, mmu-miR-615-5p, mmu-miR-674-5p, mmu-miR-7a-5p, mmu-miR-7b-5p
